Gene set: ribosomal large subunit assembly
Species: Homo sapiens
Database: Harmonizome dataset GO Biological Process Annotations 2023
Description: The aggregation, arrangement and bonding together of constituent RNAs and proteins to form the large ribosomal subunit. (Gene Ontology, GO_0000027)
Link: http://amigo.geneontology.org/amigo/term/GO_0000027
Set type: biological process
Association: gene-biological process associations from curated gene annotations
Measurement: association by literature curation

Genes (23):
BOP1, BRIX1, DDX28, DHX30, FASTKD2, MDN1, MRM2, MRPL20, NLE1, NOP2, NOP53, PPAN, RPF2, RPL10, RPL10L, RPL11, RPL23A, RPL5, RPL6, RPLP0, RPLP0P6, RRS1, TRAF7
